Organism: Gallus gallus
Source: miEAA, miRTarBase mature

microRNAs (2):
- gga-miR-124a-3p
- gga-miR-1764-3p

microRNA set: VMO1
